Organism: Drosophila melanogaster
Source: FlyBase phenotype annotations (phenotypic class, or the anatomical structure affected)

Genes whose perturbation gives this phenotype (20):
- aurA (aurora A): aurA<87Ac-5> PMID:11827981
- cav (caravaggio): cav<1> PMID:12510197
- Cdc27 (Cell division cycle 27): Cdc27<S092309> PMID:12953067; Cdc27<L7123> PMID:12953067
- chb (chromosome bows): chb<3> PMID:10747094; chb<2> PMID:10747094; chb<4> PMID:10747094; 1 more
- cmet (CENP-meta): cmet<Δ> (germline clone) PMID:10893249; cmet<1x1> (germline clone) PMID:10893249
- CycB (Cyclin B): CycB<unspecified> (maternal effect) PMID:14681192; CycB<+t10> (maternal effect) PMID:14681192
- dpa (disc proliferation abnormal): dpa<1> PMID:11290306
- dup (double parked): dup<a3> PMID:11676920; dup<a1> PMID:11676920
- fbl (fumble): fbl<3> PMID:11238410
- fir (fireworks): fir<unspecified>
- grp (grapes): grp<06034> (maternal effect) PMID:9197245
- ncd (non-claret disjunctional): ncd<1> PMID:1522143
- Orc2 (Origin recognition complex subunit 2): Orc2<1> PMID:11290306
- Orc5 (Origin recognition complex subunit 5): Orc5<1> PMID:11290306
- PCNA (Proliferating cell nuclear antigen): PCNA<02448> PMID:11290306
- pita (pita): pita<02121> PMID:16369566; pita<08859> PMID:16369566; pita<k14408> PMID:16369566
- Syx13 (Syntaxin 13): Syx13<ff16> PMID:11732848
- Top2 (Topoisomerase 2): Top2<suo1> PMID:12654903
- tsh (teashirt): tsh<NG1>
- tws (twins): tws<S061805> PMID:12953067

Phenotype: mitotic metaphase
